Neural Crest Tumor
Homo sapiens, Harmonizome dataset DisGeNET Gene-Disease Associations

Link: https://www.disgenet.org/browser/0/1/0/C2931189
Set type: disease
Association: gene-disease associations curated from genetic association studies
Measurement: genetic association by data aggregation from genome-wide association and other genetic association studies

Genes (18):
- ALK (ALK receptor tyrosine kinase)
- BCL2 (BCL2 apoptosis regulator)
- CD44 (CD44 molecule (IN blood group))
- CSF3 (colony stimulating factor 3)
- CSF3R (colony stimulating factor 3 receptor)
- HACE1 (HECT domain and ankyrin repeat containing E3 ubiquitin protein ligase 1)
- KIF1B (kinesin family member 1B)
- LIN28B (lin-28 RNA binding posttranscriptional regulator B)
- LMO1 (LIM domain only 1)
- MITF (melanocyte inducing transcription factor)
- MYCN (MYCN proto-oncogene, bHLH transcription factor)
- OPA1 (OPA1 mitochondrial dynamin like GTPase)
- PHOX2B (paired like homeobox 2B)
- RASSF1 (Ras association domain family member 1)
- RET (ret proto-oncogene)
- SOX10 (SRY-box transcription factor 10)
- STAT3 (signal transducer and activator of transcription 3)
- TOP2A (DNA topoisomerase II alpha)
